Organism: Homo sapiens
Source: MSigDB 2026.2.Hs, GO biological process

Members (7):
TREX1 SET APEX1 NME1 UBE4B HMGB2 ANP32A

Set: GOBP_GRANZYME_MEDIATED_APOPTOTIC_SIGNALING_PATHWAY
granzyme-mediated apoptotic signaling pathway
Exact source: GO:0008626
